Compound: PD092216
Species: Homo sapiens
Database: Probes & Drugs

Targets (5):
- ADRA1A (adrenoceptor alpha 1A): cellular pActivity 7.99
- DRD2 (dopamine receptor D2): cellular pActivity 8.22
- HTR1A (5-hydroxytryptamine receptor 1A): biochemical pActivity 7.18
- HTR2A (5-hydroxytryptamine receptor 2A): cellular pActivity 8.61
- KCNH2 (potassium voltage-gated channel subfamily H member 2): cellular pActivity 7.11
